DNAL4 (Homo sapiens): relations recorded in curated interaction databases

DNAL4 interacts with BRCC3 (BioGRID) [PMID 33961781]; CAMK2B (BioGRID) [PMID 33961781]; CAMK2D (IntAct/BioGRID) [PMID 25416956, 31515488, 33961781]; CAMK2G (BioGRID) [PMID 33961781]; CAP1 (BioGRID) [PMID 33961781]; CCS (BioGRID) [PMID 33961781]; CHIC2 (IntAct/BioGRID) [PMID 32296183]; CRELD2 (BioGRID) [PMID 33961781]; CTU2 (BioGRID) [PMID 33961781]; DYNLL1 (IntAct/BioGRID) [PMID 32296183, 33961781]; DYNLL2 (IntAct/BioGRID/HPRD) [PMID 16189514, 25416956, 31515488, 33961781]; ELP3 (BioGRID) [PMID 33961781]; FHL5 (IntAct/BioGRID/HPRD) [PMID 16189514, 21516116, 31515488, 32296183]; FLOT1 (BioGRID) [PMID 33961781]; GNA14 (IntAct/BioGRID) [PMID 25416956]; GPBP1 (IntAct/BioGRID) [PMID 21988832]; IPP (BioGRID) [PMID 33961781]; KLHL26 (BioGRID) [PMID 33961781]; KRTAP10-3 (BioGRID) [PMID 25416956]; KRTAP12-3 (IntAct/BioGRID) [PMID 32296183]; KRTAP9-8 (IntAct/BioGRID) [PMID 32296183]; LETM1 (BioGRID) [PMID 33961781]; NFATC2IP (IntAct/BioGRID) [PMID 32296183]; NOTCH2NLA (IntAct/BioGRID) [PMID 25416956]; NTAQ1 (IntAct/BioGRID) [PMID 32296183].
DNAL4 interacts with NUDT22 (IntAct/BioGRID) [PMID 32296183]; SCTR (IntAct/BioGRID) [PMID 21988832]; SLC2A4 (HPRD) [PMID 16396496]; STOX1 (BioGRID) [PMID 33961781]; STOX2 (BioGRID) [PMID 33961781]; TRIM54 (IntAct/BioGRID) [PMID 25416956]; TUBA4A (BioGRID) [PMID 33961781]; TUBB3 (BioGRID) [PMID 33961781]; TUBB4B (BioGRID) [PMID 33961781]; TUBB8 (BioGRID) [PMID 33961781]; WDR91 (BioGRID) [PMID 33961781]; ZMPSTE24 (BioGRID) [PMID 33961781].